Organism: Arabidopsis thaliana
Source: Plant Cistrome DAP-seq (O'Malley et al. 2016) (part 1 of 2)
Assay: DAP-seq on PCR-amplified, unmethylated leaf genomic DNA
Peaks: 13804
Target rule: peak summit from 1,000 bp upstream to 200 bp downstream of the gene start

Genes with a peak near their start (3947):
AT1G26270, AT1G04330, AT2G01900, LCR81, AT5G53680, CYP704B1, AT3G01030, FH3, EMB3111, HCEF1, AT1G52855, WRKY8, AT2G39920, AT1G15920, NAC088, AT1G11370, AT5G43455, ARI15, AT1G29980, PREP2, AT1G48400, GPX6, AT3G51760, emb1381, AT1G29020,
AT1G23810, PSD1, AT5G64460, AT3G21120, DBR1, AT5G55840, VAG2, NF-YB8, AT5G43960, KEU, SBP2, AT1G20680, AT5G13350, SPPL5, AT2G31862, AT5G04310, AT1G71000, CYP71B23, AT1G11620, AT2G11778, AT1G54590, ENO1, AT2G34240, FBA8, AT5G53700,
AT1G53815, AT2G15640, NF-YC5, ABCE3, AT2G20030, AT1G65342, XYLT, AT1G77570, AT1G26420, BIK1, AT2G12646, AT3G05327, AT1G29700, VDD, AT1G17310, AT3G01324, AT1G26410, AT1G65210, SAUR26, AT3G53402, AT1G28650, AT1G21470, AT4G12940, AT3G01961, AT5G54100,
AT1G19990, WNK2, AT1G52870, AT5G55750, VSR7, XRCC3, INP1, IAA29, AT1G73040, AT5G51540, AT1G50100, AT5G38070, AT1G06450, AT1G03830, AT1G67470, ACA9, AT3G14470, ROPGEF10, SDG14, AT4G28450, AT3G02650, AT1G30350, AT5G24650, AT3G06778, AT2G03610,
AT3G58210, AT3G53810, AT3G22030, AT4G21240, AT1G15680, FAR8, AT4G01810, AT5G63225, WIH3, AT5G18130, XBAT34, AT3G52830, AT5G25102, AT4G22310, AT3G49305, emb2742, PAF2, AT5G60570, AT4G33070, AT3G20850, AT2G23390, SAUR36, GA2OX2, AT4G03000, NUDT11,
WVD2, AT3G48390, AT3G50674, AT1G63100, LHT7, MTP11, SUVR1, AT4G31170, AT3G43170, AT4G00600, AT5G14110, NAC049, AT3G45540, WRKY20, ANNAT4, PAD1, AT5G03452, AT4G36610, GSTF14, AT5G24640, AT1G13160, NRPB2, AT2G18860, AT3G45740, AT5G64230,
AT4G05494, SYTD, AT5G01712, RLP30, AT5G37210, AT1G11510, EXPA14, AT3G63006, AT1G77750, GRH1, ERL1, PAE2, AT3G22800, AT3G19070, OFP3, MEE69, AT5G22555, AT5G21080, AT4G10520, AT3G11405, DIN10, AT5G40040, CYP72A15, AT1G30670, AT4G16720,
HAM3, AT5G65030, AT3G45320, AT5G03990, HAC2, AT1G53550, AT2G46140, SPPL2, AT1G71410, AT1G16860, AT5G61360, AT2G43700, AT3G21400, NRPD1A, AT3G23350, SUC7, AT1G46984, AT1G63535, AT1G53260, AT1G15240, AT5G15570, NUC-L2, AT5G54700, AT3G12835, AT5G20440,
PP2-B5, sks14, GC2, GCD1, AT2G24400, AT4G12380, AT3G45310, AT1G45000, AT5G14460, GUT15, AT5G64830, BCAT-1, AT1G31370, CIPK20, AT5G25010, AT5G24070, AT1G09880, SP1L5, AT4G20220, NAKR1, AT2G40230, AT5G15400, AT4G12190, AT5G53635, AT3G23570,
AT5G15620, AT2G44400, AT5G10340, AT5G62730, AT5G17130, AT4G10820, CYP71B9, EIR1, AT5G18090, TET14, AT5G38386, AT2G44940, AT1G04540, AT3G06880, AHL1, XTH13, AGL78, AT2G19530, ILR2, AT5G41765, PLDALPHA2, ABCB17, AT5G14602, AT5G27390, AT3G11800,
AT2G20760, AT4G25580, AT4G23330, PARP1, RLP55, AT3G46800, CRK30, AT1G04810, AT4G30910, MPK20, AT5G37310, U6-29, CO, AT4G16200, AT1G20920, CBL7, CYP707A2, AT2G03230, AT3G59130, AT3G23760, AT5G16880, CSP41A, CDKC;1, CYP96A15, GEX1,
LpxD2, AT4G02760, GATA9, scpl30, DDI1, GLCAK, AT5G40070, AT2G43730, AT4G01020, AT1G34480, RPN8A, AT3G26140, CAN, DPB, AT4G30640, AT1G21925, AT1G48970, NBP35, NUDT6, AT3G50751, IAA33, AT3G21338, AT5G06685, AT4G25740, HDA18,
AAE15, UGT71B1, AT2G30942, AT1G62170, RHL41, ERF2, AT1G03960, AT2G40290, AT3G18640, iPGAM2, AT3G11280, AT5G48680, PAF1, PRA8, FT1, AT1G58310, AT1G29570, AT2G03580, WRKY75, UGT74E2, SUN2, AT4G19250, AT1G11800, TBL13, AT3G24850,
FKBP13, AT2G41770, AT2G17160, AT3G25597, EC1.1, AT1G78010, AT1G50575, AT3G09040, AT1G05240, TK1a, AT4G10507, AT1G69480, AT1G35330, AT4G34881, AT4G38140, AT1G60750, AT5G11840, AT1G21340, AT4G25040, AT1G65110, AT4G34930, AT1G80220, FLA12, TASIR-ARF, AT5G50930,
AT4G19460, AT1G62510, smB, RPT1A, CPK5, AT3G18860, AT5G44730, AT3G54290, LrgB, AT1G05370, MIR780, AT3G45390, PRMT6, AT1G02550, AT1G71140, AT1G60070, A7, EXO70G2, AT5G59845, AT3G32030, AT4G12115, AT3G21310, AT2G21780, AT2G24620, AT1G07120,
AT4G37860, AT4G35030, AT1G14230, AT3G09960, ECT8, AT1G13470, AT3G11310, AT5G11990, KPL, AT1G43810, AT4G17780, AT1G18486, AT1G71370, ACHT3, AT3G59170, CRK8, AT4G18490, ALDH3H1, CXE18, FLS2, AT4G39810, AT4G31615, AT3G22620, AT2G20360, AT5G09910,
AT1G16430, FLS5, AT1G36230, SYP131, AT3G59110, CYP76C2, SLAH2, AT3G55710, AT3G45730, AT1G55240, AT1G32030, AT1G80320, MIOX2, AT5G03590, AT1G14820, AT3G07115, ARF16, AT1G77600, AT5G16286, AT3G12502, AT2G22201, GER1, AT5G51530, AT5G54630, AT3G28321,
AT3G27870, NPC4, AT5G24080, AT5G41761, AT5G14730, AT5G20940, AT1G79220, AT4G11970, AT5G27967, AT2G36430, AT1G28020, AT4G27290, THI1, AT4G17713, PDLP7, ABCG18, AT5G06440, AT3G25590, SKIP3, AT2G17650, SNC1, OCT5, NAC011, RANGAP1, AT3G10350,
TIM, AT1G75190, AT1G76700, AT1G59722, OTP86, AT1G35630, ABR1, AT3G09510, WRKY18, LIP1, ALAAT2, AT3G30840, AT3G60090, AT4G33380, AT5G47800, AT3G57960, AT5G62970, AT5G19370, AT4G20320, AT4G05240, ECA2, AT4G32060, PI4K GAMMA 1, AT5G47380, SESA2,
AT4G08760, EXPA10, AT2G19080, AT2G04050, AT3G58340, AT1G11860, AT1G63310, AT3G24780, AT4G09770, AT3G13898, AT2G29790, AT1G33470, AT4G10480, PAP22, AAC3, AT1G07795, AT3G45500, AT3G16680, RLP36, HCC2, NAP1;4, AT1G54720, CNGC10, AT1G62160, AT1G24250,
GLB3, ABCG20, AT5G62865, VIK, AT4G18540, NF-YB3, AT5G03320, AT3G05460, AT2G41475, AT1G17960, AT3G58270, AT2G01870, AT2G30430, AT2G19090, BCS1, FUT10, MOP10, AT3G61720, AT3G22600, AT4G38781, STH, AT5G54010, LCR38, AT5G53230, AT1G18735,
AT3G50030, AT2G18330, AT4G29548, AT1G02740, SPP1, AT5G58610, AT2G19630, TBL11, AT2G23834, WDL1, AT1G61480, BIN4, PANC, PMT1, MYB16, AT5G57000, AT5G64395, AT1G69990, FLA21, AT2G33300, AT3G59695, CPK25, AT1G10220, AT2G13500, UNE17,
AT5G59900, AT5G62150, AT4G15040, MDAR1, APX6, AT5G39910, DAL1, YUC8, PI4K GAMMA 4, AT1G01630, ABCB21, AT2G05600, RD21A, EM1, ILR1, TRFL4, AT4G38060, TIM50, AT5G40981, AT4G33666, AT1G75260, PKS1, AT2G27410, EDA5, AT4G21010,
AT1G31080, AT2G03130, AT3G06390, BPS3, HIR1, AT5G11560, PRMT10, AT1G33475, ROC4, AT2G32905, AT4G22265, AT2G21380, PERK14, AT1G49250, AT4G30872, AT1G67855, AT3G45760, HBT, AT5G02420, TBL34, CRF6, SK10, AT1G10610, DREB19, BASL,
CAD1, AT5G07080, AT3G08636, AT5G47510, AT3G49970, PRA7, TRP1, AT2G03430, CAX4, AT2G15980, AT5G11350, AT1G63360, DAZ2, AT1G29951, AT4G25090, PMZ, AT5G24190, AT5G23520, AT1G76460, JRG21, AT1G52780, AT4G11580, AT2G03250, AT1G69572, AT5G23470,
AT4G39530, AT3G05746, AT3G02590, CYP718, AT3G09020, MIR870, ATG2, NAC094, AT4G12590, NDB4, AT1G29210, AT5G01881, PERK5, AT4G36010, AT1G33840, AT3G57770, SRF4, AT3G58360, ATSERAT3;1, AT2G24380, chr31, AT4G17990, AT1G53366, AT1G48670, AT1G65170,
G3Pp3, AT5G64980, NTRB, AT1G49100, AGL97, AT1G57565, AT1G09440, AT3G06780, AT5G48800, AT5G41780, AT1G34050, AT5G15110, AT5G11660, AT3G25572, AT3G05193, AT4G23360, AT5G42740, AT5G44390, AT2G21640, AT4G19620, AT2G10340, RID2, COBL1, AT5G42895, AT3G01760,
AT5G22210, arpc2b, AT4G38790, AT3G45670, MIR778, AT5G39120, cPT5, AT3G31068, AT5G67410, AT5G56790, AT2G34290, AT4G04404, BIP3, AT4G39345, AT1G72870, CAX6, AT2G18190, AT3G52260, AT5G65540, AT4G26480, RPT2a, AT4G10430, GLR2.3, AT3G45410, PP2C5,
AT2G07170, AT3G47080, AT5G16285, TRM14, RABA1d, UGT72B3, AT4G04340, AT1G23040, AT5G40300, GASA2, AT5G17830, AT3G47180, AT3G57970, CYCD4;2, AT5G39940, AT5G39230, AT3G11285, MC8, AT5G46090, RPT5A, AT2G26440, PUM21, AT1G58060, RLP50, PDLP8,
AT5G08250, CEL3, AT1G09935, RAP2.1, MIR158a, AT4G00040, AT5G11400, AT1G73480, AT5G64450, AT2G44730, AT3G04900, DEG11, AT2G41473, AT1G03660, AT3G42770, AT4G09100, AT1G76380, AT1G47680, AT2G23110, DRL1, AT1G17910, AT4G33280, AT2G27505, VFB1, AT5G10130,
AT1G29120, AT5G17350, CAX7, AT3G48450, LCR2, AT3G45330, UGT76E1, HB53, AT1G76370, AT5G27945, AT1G44180, RLP21, AT5G56770, AT3G63003, AT2G38380, PUP6, AT3G18680, AT5G42092, CHLM, AT3G18170, AT3G55050, AT2G41610, AT4G27450, GAD5, AT4G09130,
NAC044, AT1G04990, AT5G28190, AT3G44280, NAC101, AT4G05430, NFU3, AT3G13432, AT1G08340, AT3G05810, AT1G70949, ZIP4, STN1, TSD2, AT5G28781, TT4, AT5G01870, CHX2, REM22, AT1G63530, AT5G25585, ACT9, AT3G15356, AT2G20440, AT3G15770,
SR, PBA1, AT3G03847, AT3G56050, BON2, DML1, AT3G44090, PHS1, CIPK22, AT5G16870, AT2G27710, AT1G05562, AT5G17910, AT5G61280, AT1G64680, AL7, AT1G67238, AT5G06755, AT5G52090, ARI13, CHX3, AT1G65570, ER, RIC5, AT1G05670,
MDA1, AT2G15670, AT2G33200, DRP4A, GT13, AT1G07190, AT2G34540, LUL2, U1A, EDA1, AT2G42910, AT4G22285, AT5G20885, TRXF2, CXIP2, AT1G03230, MEE9, HOL3, AT2G22360, AT4G20790, AT5G45020, CEN2, AT5G12043, AT1G11030, AT4G00315,
PLSP1, AT1G67000, AT2G31018, AT5G37420, AT1G69860, AT1G72790, ChiC, VPS37-1, AT3G15960, AT1G20670, LCB1, AGP13, AT1G10790, AT3G56540, AT1G80380, TRANS11, PHE1, AT1G12510, AT1G24095, AT5G36160, ATPXG2, GSTF4, AT1G48220, AT5G46510, AT1G16225,
AT5G48060, AT5G35660, hemf2, AT1G01400, AT3G05350, PEN2, AT2G24513, AT1G26650, EP1, ABCF2, CLPB4, c-NAD-MDH2, AT4G30050, AT4G28330, AT5G38905, CRL, AT1G64563, AT3G51190, ATS9, AT1G30755, BSK3, AT1G50680, AT1G29025, SRD2, IDH-IV,
AT5G59670, AT3G60075, UBP1B, AT4G16930, AT5G42460, AT2G43880, AT3G09340, AT1G09370, AT4G13110, AT1G13755, A/N-InvA, AT5G35640, AT3G52460, sks10, MYB119, NAPRT1, AT5G53650, AT5G51250, AT2G02900, AT2G44175, AT1G21540, AT4G28160, AT4G27885, AT1G76250, UMAMIT43-psi,
RABG3d, AT2G34380, AT4G23510, AT5G48740, AT2G34970, LPAT5, AGO7, AT3G13410, AT4G36430, EXPA2, NDB3, AT3G10750, AT5G42850, AGL52, AT1G05990, ARI9, AGL86, AT3G06310, AT5G09210, CHR34, AGL80, AT1G24530, AT1G06645, AT5G17090, AT2G35430,
AT2G29770, AT5G03490, AT1G24062, AT4G13000, AT5G56980, AT3G43829, AT5G52480, ATOBGM, RUXF, RPN12a, AT1G01150, ERD14, AT5G22190, AT5G27460, AT3G02100, SAH7, AT4G08550, AT3G47540, AT1G24068, LEA4-5, AT5G14690, PBF1, AT5G40140, AT3G11770, AT5G52330,
AT4G26370, AT2G29020, AT1G77940, AT5G46105, LZF1, AT1G20210, AGO6, AT4G14370, AT1G63560, CRR1, AT1G67600, AT5G43460, AT2G16300, ECA3, AT3G62710, AT5G52550, GAD, UBC34, TET2, AT1G22080, AT1G31270, RBL, AT2G18180, MIR847, AT3G49300,
AT1G24580, ROP1, AT5G52490, AT1G60080, AT5G65980, SBT3.5, AT1G02750, GTE2, AT3G60960, AT1G06330, AT5G16430, AT3G46870, VAB3, AT1G74800, AT1G01730, AT1G78720, AT4G31620, RTM2, REV7, MEF18, RPB5E, AT2G37470, AT2G24390, AT5G66150, AT1G43630,
FLA6, AT2G36920, CSD3, AT3G44780, AT3G27027, BHLH101, AT3G11415, AT3G58877, AT3G10760, AT4G05310, AT5G41774, TOC33, AT5G49138, AT4G28460, AT1G20180, AT5G11830, WRKY25, AT5G06790, AT4G13190, AT5G05900, AT5G01320, G3Pp2, CPK2, RPT3, AT5G18910,
AT2G34357, RPN10, AT2G41415, AT1G70110, AT1G79480, AT4G36420, NAT7, AT3G13760, MTPB1, MLP168, PHT1;5, AT1G15175, MIR853, AT3G02810, EXO70H1, AT1G18980, AT2G33180, AT4G01610, AT1G72860, AT5G43450, AT2G43240, AT1G61170, AT1G72130, HA8, CNGC15,
ESE3, AT2G48020, AT1G67520, HLS1, ARPC1A, AT1G33890, AT5G55980, AT5G19050, AT2G21980, AT1G24430, AT2G18720, AT4G38820, MYB120, OVA6, AT1G64600, AT2G40765, AT5G27010, AT1G72760, AT1G09400, AT3G58020, AT1G62770, AT2G41910, AT3G09405, AT4G12065, AT1G65820,
AT3G54550, AT5G49350, AT5G32440, YLMG1-2, AT3G21290, XIP1, GPAT2, AT1G46912, DL1D, AT1G49110, VDAC1, AT1G09710, DRH1, AT5G50180, AT1G67460, PTAC3, AlaAT1, AT5G17280, AT4G32080, AT3G04590, MSRA5, U12, AT1G80940, AT3G60420, GSTF12,
RTFL9, KAT1, AT5G40470, AT5G61800, AT3G61290, AT3G62850, AT1G72460, AT1G54220, MYB45, AT3G25960, AT5G59460, AT3G49890, AT1G74820, SK8, AT5G07910, AT3G05450, AT4G35263, GSO2, MKK8, PER64, AT4G02425, PP2-A2, AT3G58890, AT1G03640, AT2G38900,
AT3G19235, AT4G39745, AT3G54130, AT3G04330, AT1G53660, AT4G21300, AT2G21220, AT5G38440, AT1G72620, AT1G64625, AT4G00893, AT3G48840, AT3G24210, CDC20.5, NF-YB5, AT4G31070, AT1G49280, AT1G74870, AT5G38390, AT1G74410, AT1G63430, XTH21, AT4G17560, LEA7, AT2G44360,
BRXL1, AGC2-1, HSP17.4, RBL5, AT5G11412, AT1G06135, AT4G24820, HIPP25, AT5G03180, AT1G27690, AT1G55450, AT1G20520, AT1G20400, AT4G24300, AT5G59230, CXXS1, MOL1, GSTF7, AT3G55550, SIP1, AT1G11920, AT3G46480, AT5G46490, AT1G22290, AIRP2,
KT1, AT1G18210, AT2G20970, AT3G32160, AT1G45100, AT1G11684, AT5G66120, AT4G08267, AT2G24310, AtMT4a, CLE40, AT3G54880, TGA9, AT5G18015, BLH11, AT5G59613, AT5G59450, TMAC2, AtVEX1, AT5G04550, AT4G21770, AT2G24170, APX3, HYL1, EMB3103,
NAC050, AT5G11490, DRT111, APRR8, AT4G32800, BLH3, AT4G07670, AT4G26385, GH9B5, AT1G44080, VSR5, AT1G28940, AT5G22550, GNA1, AT5G18970, AT4G04690, ARP2, IQD26, AT2G29452, AT3G57460, AT1G10095, AT2G43890, AT3G53970, AT1G11915, EMB2423,
AT3G07810, APK2A, AT2G26695, AT4G38552, PSF2, ATYKT62, AT3G04360, KEA1, RKD2, AT4G16550, AT1G02670, AT2G39855, AT2G43480, AT3G28570, AT5G56570, ST4C, AT2G38790, AT2G33815, AT1G74990, AT5G37760, NRAMP6, AT4G03630, AT5G45350, BG3, AT5G20090,
AT3G01322, BAP2, C/VIF1, AT1G70630, RSZ21, PREP1, RTFL11, AT4G26880, AT2G21210, AT1G72125, AT2G31550, LAC5, IDA, AT3G61035, OFP1, NAC006, AT2G32235, AT2G36355, AT3G17530, MIR846, AT4G19006, AT2G32050, AT4G01760, SOUL-1, AT1G24200,
AT1G77560, AT4G21260, AT1G65710, LAC7, JMJ14, AT1G45240, AT3G51325, AT1G11930, AT5G44360, AT4G39290, AT5G18030, AT4G13840, AT1G61710, AT3G18430, AT4G38825, 5PTASE11, AT1G34580, CAT9, AT3G53490, AT5G41401, AT5G20430, ROPGEF8, GLP4, AT1G51120, AT3G06750,
AT2G40710, AT3G45680, AT5G14990, AT5G46530, AT2G41200, AT1G47810, ATG18H, LCBK1, AT1G36240, AT3G44100, AT5G53800, CYP71B3, AT1G52680, PBE1, AT5G14910, AT1G70550, MHK, AT1G07500, AT4G15420, AT2G30660, HT1, RAS1, AT5G11410, APG8A, AT2G43960,
AT4G26390, AT5G51590, ATLIG4, AT5G15180, AT4G16095, PPa3, AT2G32020, PIRL3, NAC103, CRK16, AT5G04170, AT1G61150, AT5G55060, AT3G48346, EXPB2, AT2G34840, AT2G38823, AT3G29034, HSF4, AT1G33925, AT2G44320, AT4G22305, AT5G55056, AT1G53820, GSNAP,
ATOZI1, AT2G35215, AT4G36808, BRH1, AT4G32924, AT3G60110, AT1G29420, AT3G56930, AT1G68940, LHB1B1, CYP705A25, AT4G13505, AT4G03830, CIPK19, AT1G09110, AT5G16420, AT1G04800, PUP1, AT4G35733, CSLB01, VAT1, AT1G65160, AT4G10290, EPR1, PBD1,
AT2G37800, DOR, AT3G18530, AT3G02630, TY1, AT5G61050, MAP65-9, PNP-A, ESP, CRK13, AT3G44810, DREB2C, AT1G13640, TOC75-I, ALMT1, AT1G01170, AT3G06220, FAP3, AT1G33500, AATP1, QWRF4, PDV2, AT4G33970, AT1G73120, AT3G53550,
CSLG1, AT1G58037, AT2G38660, AT3G11510, AT1G29100, AIP2, RRA3, UGT76C1, AT1G34520, AT1G63570, LON4, AT1G70250, AT5G17040, AT2G44070, AT5G21222, AT2G24255, AT4G09950, AT1G30680, XTH3, AT5G40490, RGP3, LAS, AT3G19320, AT1G30757, PTEN1,
AT1G73580, SRF5, ARO3, AT4G11750, AT3G50400, ABCG10, AT1G31950, bZIP6, ARO1, AT3G24860, AT1G57630, AT1G29660, AT5G04030, LpxD1, AT1G27100, AT1G24210, AT4G19580, AT1G68380, Tic20-IV, AT5G59070, AT4G20860, AT1G23270, AT4G05540, AT1G06100, AT5G64400,
AT5G37290, AT2G27520, AOC1, CRF1, HMA2, AT1G12855, AT5G55270, TAF11b, AIG1, UBC30, AT1G78190, RLK1, AT1G52430, AT3G23060, SK21, SK13, AT3G41761, AT5G47190, AT3G61790, AT3G56760, AT1G71780, AT4G38780, AT1G26200, PAC, AT5G11930,
DIR6, AT5G61090, AT4G30040, AT2G36930, PHB7, AT2G16450, VIM3, AT1G24350, AT1G80150, AT1G63340, AT3G18957, AT5G03480, AT3G46901, AT3G23770, AT1G50580, WHY1, AT3G45965, AT3G46890, ABAP1, AT1G17160, AT2G17740, LATE, MYB84, AT3G29340, NAC023,
AT1G80470, AT1G01453, UKL5, MEF22, AT5G41500, SAY1, AT2G43280, MIR2111b, AT5G59060, IGMT4, AT1G63350, AT3G28610, AT5G12100, CPK17, AT2G30690, RPD1, AT5G59616, AT3G17620, PP2-B11, AT2G22955, AT1G52325, SKIP5, RRP41, AT2G35920, AT5G43520,
AT2G32600, AT1G14060, AT5G03420, GSTU2, CYP86C3, AT3G22060, AT5G27470, AT2G15345, AT3G47660, AT1G64107, AT3G21080, UNE2, AT3G56230, AT1G33670, AT1G55840, HOL2, AT3G57250, AT1G53200, TRX z, AT4G22940, AT1G02330, NCED9, CHX20, AT1G32910, AT5G51470,
SAUR28, AT3G05160, SHT, AT5G59540, POLGAMMA1, AT2G46308, AO1, AT3G55190, ABCC15, AT2G06908, GGPS6, AT5G57730, AT1G51410, AT5G05480, AT1G29952, AT1G62190, ABCA8, GLYI8, SLK2, RPT4A, sks9, AT2G38152, AT5G24879, AT1G60300, UBP11,
CYSB, AT5G06980, AT1G48195, GSTU24, CYP89A6, AT3G21755, AT2G01554, GRF1, EXPA12, AT4G11670, AT2G16580, AT4G16015, AT2G39320, COBL10, CTL2, AT5G11710, AT5G44345, AT1G35350, AT1G23530, bZIP52, AT2G05580, AT5G42203, RHS6, AT3G52345, AT2G17710,
AT4G03290, TPR5, HB2, AT5G66052, GLTP1, AT4G11590, AT2G05360, AT3G44180, TET3, AT5G12070, EIL2, LHCB3, AT3G29830, AT3G03510, ENODL9, AT3G54000, AT2G34355, AT5G24390, AT2G42980, AT5G55055, AT3G50810, AT1G80930, RD19, MYB81, AT3G07570,
AT5G16610, AT3G26340, BZIP60, AT5G60700, ARP7, APPB1, AT5G02000, UNE15, AT1G08790, AT3G19940, CYP81D8, AT3G56510, DAN1, AT1G77730, AT3G48940, PDK1, AT4G19800, AT3G57850, AT4G39670, AT5G17730, GATA20, AT5G63180, PIPK11, AT4G01640, AT3G04660,
AT1G07750, AT4G29550, AT1G13750, AT5G14995, AT2G24545, AT2G05185, AT5G56400, AT4G22790, AT3G63360, AT4G16920, AT1G29200, SK19, AT2G31410, PA200, AT4G28990, AT1G07070, AT3G21960, AT3G23390, UPS1, AT5G33399, AT4G18340, HEMA3, GPX2, AT4G28000, DAA1,
GC4, CYP96A2, DBE1, AT4G18920, ASN3, RALFL32, PAG1, AT1G23840, AT5G41120, AT2G20500, AT2G27700, AT2G31460, AT1G24405, AT5G35631, AT3G10585, CRR4, PPC3, CA2, AT1G73780, AT1G34575, CRR28, AT5G05190, AT3G03060, p24beta2, UBC27,
AT3G06090, AT1G13200, RALFL7, AT1G07030, SRP2, AT5G37320, NFU5, AT2G23400, AT1G07860, AT2G47560, AT3G07820, AT5G02180, AT1G31520, SAUR15, AT3G52490, SCRL23, RPS6, scpl28, MOB1-like, AT3G61950, AT2G42450, UGT71C4, GH9B15, PBB2, AT3G12190,
NET1B, AT1G72240, IRX3, AT1G62690, ABCA3, AT1G51840, AT5G13210, AT4G16745, AT5G22160, Nek7, CRK36, CYP96A1, MIR156h, RPSAb, AT2G22820, ORC6, GSTF10, AL3, AT1G23830, ABCG26, FAR7, AT3G28830, CNGC16, HS1, AT1G52930,
AT5G01980, AT2G21830, PAS2, DYT1, AT5G44960, CLE22, NAC062, AT2G38250, BAS, AT5G13620, AT2G28430, AT5G28000, AT2G42470, PDF1.2c, PGA4, AT4G35589, FUM2, AT1G79190, AT1G74830, AT3G19480, SP1L2, DGK2, AT2G05430, DPD1, AT5G04160,
AT1G27470, TXND9, CZF1, AT1G50870, AT4G16230, ARI10, AT3G50910, AT3G01202, AT3G19055, HVA22A, AT3G13600, AT3G43580, AT5G55070, AT2G45040, AT1G31310, AT5G56075, EDA24, AT4G16190, DIN9, AT5G42053, COBL6, AT3G51320, BZIP28, CASP5, AGL56,
AT4G12731, AT4G05370, AT3G10590, AT2G32130, CXIP4, AT5G54560, AT4G27610, AT5G60070, AT2G11620, AT3G44760, AT3G26990, AT2G07290, AT4G31460, AT3G29720, LOG5, RHS14, AT2G05330, XTH18, AT1G19320, AT4G02880, AT2G43250, CXIP1, AT4G17900, AT4G19820, AT1G04380,
AT5G24010, PBC1, HKT1, AT5G67640, CFM3A, AT3G04150, GulLO7, AT4G35670, GLR2.2, CAP1, AT1G19485, RCD1, G18F, UGT74B1, AT1G61097, AT4G13550, AT1G72800, AT5G18661, AT4G37170, AT2G28920, ACS11, AT5G15000, VAMP726, AT3G17626, AT1G62225,
AT3G20430, AT1G49830, AT4G13266, AT1G23520, RLP47, AT3G57950, DEG3, AT5G56890, AT1G33020, AT4G38840, AT4G16180, AT3G60328, MYB59, AT1G66930, AT1G35890, bZIP43, AT5G25420, AT1G80430, SDP1, AT1G17285, AT1G21500, NAMT1, AT1G31720, AFH14, AT1G53635,
AT1G55530, AT1G33811, IDD12, FAD5, XIC, AT1G15810, FDM3, AT5G67150, AT3G12860, AT1G79150, THO1, Iqd4, FUT11, AT5G26100, AT1G70400, DWF5, AT5G52270, AT3G46600, BUB3.2, AGL89, AT3G43910, AT4G13440, AT1G06440, RDH2, AT4G18080,
CDC48, AT5G01150, AT2G43261, SQS2, OEP16-3, AT1G19020, AT1G64385, CDC25, AT1G48700, AT5G14610, COB, AGL101, AT1G73900, HOG1, AT1G43010, AT3G43623, HVA22J, AT3G44510, GPAT1, AT1G22651, AT3G28510, AT1G52315, AT1G07615, AT2G33690, AT2G20515,
bZIP75, ABCA7, AT4G11690, AT4G05265, AT5G01120, AT1G03070, AT4G08360, GDPD3, AT5G57510, PPa5, AT2G33190, AT4G26170, AT3G45460, AT5G21900, AT2G17150, AT2G31560, PRA1.B4, FMO GS-OX4, AT5G42410, AT1G01320, AT5G19473, EDA30, BLH5, AT3G49400, AT3G20200,
AT1G67250, AT1G01390, AT5G58740, AT1G28700, MAN6, AT1G51720, AT1G72690, AT5G03930, AT5G57080, AT2G02890, CNGC7, AT5G48510, MC6, AT1G54680, TBL4, AOX1A, ABCA6, AT4G26340, AT4G38070, AT1G72420, AT5G37050, AT2G22520, AT5G65130, AT1G24575, AT5G44065

Regulon: NAC6 binding targets
Family: NAC
Product: NAC domain containing protein 6
GEO sample: GSM1925584
